2-oxoadipate dehydrogenase activity
Gallus gallus, Gene Ontology annotations

Catalysis of the reaction: 2-oxoadipate + H+ + N(6)-[(R)-lipoyl]-L-lysyl-[dihydrolipoyllysine-residue succinyltransferase] = CO2 + N(6)-[(R)-S(8)-glutaryldihydrolipoyl]-L-lysyl-[dihydrolipoyllysine-residue succinyltransferase].

Identifier: GO:0160166
Parent terms: is a oxidoreductase activity, acting on the aldehyde or oxo group of donors, disulfide as acceptor
Aspect: molecular function
Evidence codes: IEA electronic annotation

Genes annotated directly (1):
- DHTKD1 (dehydrogenase E1 and transketolase domain containing 1): enables, IEA
